Organism: Rattus norvegicus
Source: miRDB v6.0
Method: targets predicted by MirTarget, scored from 50 to 100; a score above 80 is most likely real

Predicted targets, score 80 to 90 (110):
- Abcb9 (ATP binding cassette subfamily B member 9)
- Abcd2 (ATP binding cassette subfamily D member 2)
- Agap1 (ArfGAP with GTPase domain, ankyrin repeat and PH domain 1)
- Ankrd6 (ankyrin repeat domain 6)
- Arhgap12 (Rho GTPase activating protein 12)
- B3gnt7 (UDP-GlcNAc:betaGal beta-1,3-N-acetylglucosaminyltransferase 7)
- Bag2 (BAG cochaperone 2)
- Bcorl1 (BCL6 co-repressor-like 1)
- Ca7 (carbonic anhydrase 7)
- Ccdc71 (coiled-coil domain containing 71)
- Cct5 (chaperonin containing TCP1 subunit 5)
- Cipc (CLOCK-interacting pacemaker)
- Clca5 (chloride channel accessory 5)
- Cntln (centlein)
- Csf1 (colony stimulating factor 1)
- Cyp39a1 (cytochrome P450, family 39, subfamily a, polypeptide 1)
- Dcaf7 (DDB1 and CUL4 associated factor 7)
- Dpy19l3 (dpy-19 like C-mannosyltransferase 3)
- E2f7 (E2F transcription factor 7)
- Echdc2 (enoyl CoA hydratase domain containing 2)
- Eif1ad (eukaryotic translation initiation factor 1A domain containing)
- Epb41l1 (erythrocyte membrane protein band 4.1-like 1)
- Fbxo33 (F-box protein 33)
- Foxa3 (forkhead box A3)
- Foxo1 (forkhead box O1)
- Furin (furin (paired basic amino acid cleaving enzyme))
- Galnt3 (polypeptide N-acetylgalactosaminyltransferase 3)
- Gcc2 (GRIP and coiled-coil domain containing 2)
- Gldc (glycine decarboxylase)
- Gltp (glycolipid transfer protein)
- Gpr149 (G protein-coupled receptor 149)
- Gpx8 (glutathione peroxidase 8)
- Gria3 (glutamate ionotropic receptor AMPA type subunit 3)
- Grin2d (glutamate ionotropic receptor NMDA type subunit 2D)
- Gspt1 (G1 to S phase transition 1)
- Gys1 (glycogen synthase 1)
- Hip1 (huntingtin interacting protein 1)
- Hspa1l (heat shock protein family A (Hsp70) member 1 like)
- Irs1 (insulin receptor substrate 1)
- Itpkc (inositol-trisphosphate 3-kinase C)
- Kcnk10 (potassium two pore domain channel subfamily K member 10)
- Klhdc8a (kelch domain containing 8A)
- Klhl12 (kelch-like family member 12)
- L2hgdh (L-2-hydroxyglutarate dehydrogenase)
- Lamtor3 (late endosomal/lysosomal adaptor, MAPK and MTOR activator 3)
- Limk1 (LIM domain kinase 1)
- Mapk1 (mitogen activated protein kinase 1)
- Mapk14 (mitogen activated protein kinase 14)
- Mdfi (MyoD family inhibitor)
- Mlph (melanophilin)
- Mob1b (MOB kinase activator 1B)
- Mob3a (MOB kinase activator 3A)
- Mospd3 (motile sperm domain containing 3)
- Myt1 (myelin transcription factor 1)
- Naa15 (N(alpha)-acetyltransferase 15, NatA auxiliary subunit)
- Nabp1 (nucleic acid binding protein 1)
- Nav2 (neuron navigator 2)
- Nrbf2 (nuclear receptor binding factor 2)
- Nus1 (NUS1 dehydrodolichyl diphosphate synthase subunit)
- Nusap1 (nucleolar and spindle associated protein 1)
- Nxt2 (nuclear transport factor 2-like export factor 2)
- Osbpl2 (oxysterol binding protein-like 2)
- P2rx4 (purinergic receptor P2X 4)
- Pank1 (pantothenate kinase 1)
- Pax9 (paired box 9)
- Pde8b (phosphodiesterase 8B)
- Pds5b (PDS5 cohesin associated factor B)
- Peli2 (pellino E3 ubiquitin protein ligase family member 2)
- Pitpnm2 (phosphatidylinositol transfer protein, membrane-associated 2)
- Pom121 (POM121 transmembrane nucleoporin)
- Pparg (peroxisome proliferator-activated receptor gamma)
- Ppif (peptidylprolyl isomerase F)
- Ppp1cc (protein phosphatase 1 catalytic subunit gamma)
- Ppp1r3d (protein phosphatase 1, regulatory subunit 3D)
- Rbfox2 (RNA binding fox-1 homolog 2)
- Rbpms2 (RNA binding protein, mRNA processing factor 2)
- Rgl2 (ral guanine nucleotide dissociation stimulator like 2)
- Rgs8 (regulator of G-protein signaling 8)
- Rnf139 (ring finger protein 139)
- Rngtt (RNA guanylyltransferase and 5'-phosphatase)
- Rps6ka5 (ribosomal protein S6 kinase A5)
- Scml4 (Scm polycomb group protein like 4)
- Sema6d (semaphorin 6D)
- Sgms1 (sphingomyelin synthase 1)
- Slc29a4 (solute carrier family 29 member 4)
- Slc35f1 (solute carrier family 35, member F1)
- Slc39a13 (solute carrier family 39 member 13)
- Slc6a1 (solute carrier family 6 member 1)
- Snip1 (Smad nuclear interacting protein 1)
- Socs6 (suppressor of cytokine signaling 6)
- Sorl1 (sortilin related receptor 1)
- Sp1 (Sp1 transcription factor)
- Ss18 (SS18 subunit of BAF chromatin remodeling complex)
- Tbc1d22b (TBC1 domain family, member 22B)
- Tbp (TATA box binding protein)
- Tmem179 (transmembrane protein 179)
- Tmem25 (transmembrane protein 25)
- Tmtc2 (transmembrane O-mannosyltransferase targeting cadherins 2)
- Tril (TLR4 interactor with leucine-rich repeats)
- Trim23 (tripartite motif-containing 23)
- Trim5 (tripartite motif-containing 5)
- Trmt10b (tRNA methyltransferase 10B)
- Usp49 (ubiquitin specific peptidase 49)
- Wnk1 (WNK lysine deficient protein kinase 1)
- Wsb1 (WD repeat and SOCS box-containing 1)
- Xirp2 (xin actin-binding repeat containing 2)
- Ywhab (tyrosine 3-monooxygenase/tryptophan 5-monooxygenase activation protein, beta)
- Zc3h7a (zinc finger CCCH type containing 7 A)
- Zfp36l1 (zinc finger protein 36, C3H type-like 1)
- Zfp652 (zinc finger protein 652)

Predicted targets, score 90 to 100 (56):
Aff4, Ak2, Borcs5, C9h6orf141, Cbx5, Ccdc92, Cdip1, Dcdc2a, Dcun1d4, Diras1, Dot1l, Evi5, Fam91a1, Gab1, H3f3b, Kbtbd8, Kcnk2, Ltbp1, Mief1, Mmd, Mmp13, Naa50, Nemp1, Nemp2, Neurod6,
Nfx1, Pals2, Pdia5, Phb1, Plk2, Poglut1, Ppfia2, Prkaa2, Prkx, Ptpn4, Rab11fip1, Reln, Ret, Retreg3, Rhbdf2, Samd10, Samd12, Sec22a, Sec24a, Slc39a12, Smlr1, Stox2, Szrd1, Tgfbr1, Tmem170a,
Tnpo1, Ugt8, Unc13c, Usp46, Vps4b, Ypel2

Transcript models since retired from RefSeq, score 80 or more (3):
- NM_001107005
- NM_001191887
- NM_001012149

microRNA: rno-miR-128-3p
